Structure: Dap
Species: Caenorhabditis elegans
Database: Alliance of Genome Resources curated wild-type expression
Description: embryonic cell
Identifier: WBbt:0006210
Parent terms: is a embryonic cell

Genes expressed here (6):
- fkh-2 (Forkhead box protein fkh-2): (Nematoda Life Stage, in situ reporter) PMID:11044397
- pes-1 (Forkhead box protein pes-1): (Nematoda Life Stage, in situ reporter) PMID:8162851
- pal-1 (Homeobox protein pal-1): (Nematoda Life Stage, immunohistochemistry) PMID:11133155
- hlh-2 (Helix-loop-helix protein hlh-2): (Nematoda Life Stage, immunohistochemistry) PMID:9187144
- hnd-1 (Hand transcription factor 1): (Nematoda Life Stage, in situ reporter) PMID:12756172
- hlh-1 (Myoblast determination protein 1 homolog): (Nematoda Life Stage, in situ reporter) PMID:18587405
